Early infantile epileptic encephalopathy with suppression bursts
Homo sapiens, DisGeNET, all sources

UMLS: C0393706
Class: Disease or Syndrome

Score 0.3 or more (16):
- ARX (aristaless related homeobox)
- GNAO1 (G protein subunit alpha o1)
- CDKL5 (cyclin dependent kinase like 5)
- SIK1 (salt inducible kinase 1)
- STXBP1 (syntaxin binding protein 1)
- SCN2A (sodium voltage-gated channel alpha subunit 2)
- CASK (calcium/calmodulin dependent serine protein kinase)
- PIGQ (phosphatidylinositol glycan anchor biosynthesis class Q)
- DNM1 (dynamin 1)
- KCNA1 (potassium voltage-gated channel subfamily A member 1)
- NEUROD2 (neuronal differentiation 2)
- SCN1A (sodium voltage-gated channel alpha subunit 1)
- PNKP (polynucleotide kinase 3'-phosphatase)
- PIGP (phosphatidylinositol glycan anchor biosynthesis class P)
- SLC25A22 (solute carrier family 25 member 22)
- TRIM8 (tripartite motif containing 8)

Score 0.1 to 0.3 (1):
SCN8A

Score below 0.1, mostly text-mined (64):
- KCNQ2 (potassium voltage-gated channel subfamily Q member 2)
- AKT1 (AKT serine/threonine kinase 1)
- KLK3 (kallikrein related peptidase 3)
- TP53 (tumor protein p53)
- SMUG1 (single-strand-selective monofunctional uracil-DNA glycosylase 1)
- KCNT1 (potassium sodium-activated channel subfamily T member 1)
- EGFR (epidermal growth factor receptor)
- EPHB2 (EPH receptor B2)
- ERCC1 (ERCC excision repair 1, endonuclease non-catalytic subunit)
- ERCC2 (ERCC excision repair 2, TFIIH core complex helicase subunit)
- F3 (coagulation factor III, tissue factor)
- FRA16D (fragile site, aphidicolin type, common, fra(16)(q23.2))
- GABPA (GA binding protein transcription factor subunit alpha)
- GPC3 (glypican 3)
- HK2 (hexokinase 2)
- HMGB1 (high mobility group box 1)
- HMOX1 (heme oxygenase 1)
- IBSP (integrin binding sialoprotein)
- IGF2 (insulin like growth factor 2)
- ITGA3 (integrin subunit alpha 3)
- JAK2 (Janus kinase 2)
- MGMT (O-6-methylguanine-DNA methyltransferase)
- MID1 (midline 1)
- MMP9 (matrix metallopeptidase 9)
- MTHFR (methylenetetrahydrofolate reductase)
- MTX1 (metaxin 1)
- MYC (MYC proto-oncogene, bHLH transcription factor)
- NFE2L2 (NFE2 like bZIP transcription factor 2)
- SERPINF1 (serpin family F member 1)
- PIK3CA (phosphatidylinositol-4,5-bisphosphate 3-kinase catalytic subunit alpha)
- PIK3CB (phosphatidylinositol-4,5-bisphosphate 3-kinase catalytic subunit beta)
- PIK3CD (phosphatidylinositol-4,5-bisphosphate 3-kinase catalytic subunit delta)
- PIK3CG (phosphatidylinositol-4,5-bisphosphate 3-kinase catalytic subunit gamma)
- PLAG1 (PLAG1 zinc finger)
- PPP2CA (protein phosphatase 2 catalytic subunit alpha)
- PRKAA1 (protein kinase AMP-activated catalytic subunit alpha 1)
- PRKAA2 (protein kinase AMP-activated catalytic subunit alpha 2)
- PRKAB1 (protein kinase AMP-activated non-catalytic subunit beta 1)
- MAPK1 (mitogen-activated protein kinase 1)
- PROS1 (protein S)
- RAG1 (recombination activating 1)
- UBE2V1 (ubiquitin conjugating enzyme E2 V1)
- NPEPPS (aminopeptidase puromycin sensitive)
- KEAP1 (kelch like ECH associated protein 1)
- CTCF (CCCTC-binding factor)
- TOPBP1 (DNA topoisomerase II binding protein 1)
- DMXL2 (Dmx like 2)
- PSAT1 (phosphoserine aminotransferase 1)
- SHC3 (SHC adaptor protein 3)
- SOX18 (SRY-box transcription factor 18)
- HERC6 (HECT and RLD domain containing E3 ubiquitin protein ligase family member 6)
- PIF1 (PIF1 5'-to-3' DNA helicase)
- CD276 (CD276 molecule)
- CALN1 (calneuron 1)
- AFAP1-AS1 (AFAP1 antisense RNA 1)
- BRAT1 (BRCA1 associated ATM activator 1)
- PEDS1 (plasmanylethanolamine desaturase 1)
- PEDS1-UBE2V1 (PEDS1-UBE2V1 readthrough)
- MIR106A (microRNA 106a)
- MIR211 (microRNA 211)
- MIR367 (microRNA 367)
- MIR592 (microRNA 592)
- MIR675 (microRNA 675)
- CCAT2 (colon cancer associated transcript 2)
